G-protein beta/gamma-subunit complex binding
Saccharomyces cerevisiae S288C, Gene Ontology annotations

Binding to a complex of G-protein beta/gamma subunits.

Identifier: GO:0031683
Parent terms: is a protein-containing complex binding
Aspect: molecular function
Evidence codes: IDA direct assay; IEA electronic annotation; IPI physical interaction

Genes annotated directly (6):
- GPA1 (guanine nucleotide-binding protein subunit alpha): enables, IEA
- PLP1 (Plp1p): enables, IDA PMID:10749875
- GPA2 (guanine nucleotide-binding protein subunit alpha): enables, IEA
- DSE1 (Dse1p): enables, IDA PMID:19820940
- AKR1 (palmitoyltransferase AKR1): enables, IPI with STE18 (has input STE18) PMID:8649369; IPI with STE4 (has input STE4) PMID:8649369
- PLP2 (Plp2p): enables, IDA PMID:10749875
